19225562-Table3a
Homo sapiens, Harmonizome dataset GeneSigDB Published Gene Signatures

Study: PMID:19225562
Link: http://genesigdb.org/genesigdb/signaturedetail.jsp?signatureId=19225562-Table3a
Set type: PubMedID
Association: gene-PubMedID associations by PubMedID of publication reporting gene signature
Measurement: association by data aggregation

Genes (8):
- AK2 (adenylate kinase 2)
- AMFR (autocrine motility factor receptor)
- CRYBB2 (crystallin beta B2)
- LPAR1 (lysophosphatidic acid receptor 1)
- NBN (nibrin)
- PLAGL1 (PLAG1 like zinc finger 1)
- PSPH (phosphoserine phosphatase)
- TMPO (thymopoietin)
